Organism: Drosophila melanogaster
Source: ChIP-Atlas target genes
Method: ChIP-seq peaks within 1 kb of the transcription start site, averaged over public experiments; at most 1,000 genes are listed

Genes ranked by mean peak score (1000):
ave, Rpn6, CG5916, Mic26-27, TAF1C-like, MESK2, Nrg, Capr, CG32939, CG18542, Hacl, kibra, eca, mtSSB, p24-2, Unc-115b, Gp150, RhoGAP93B, Snx27, RpL32, CG7943, CG4502, Prosalpha7, CG1671, CG11857,
mnb, CG6788, janB, janA, Sry-beta, Sry-alpha, CG1965, CG1105, CG8613, rngo, Cdc50, Creld, Epg5, MED7, Cap-H2, SCCRO4, Pex23, osa, Pxt, CG13692, CG11885, Dpit47, Adf1, OstDelta, CG14488,
CG14441, CG14440, stx, ras, Ube3a, CG7600, mi, RabX1, CG6325, mth, Ptpmeg, jagn, PIG-C, Dpm2, CG12016, Unc50, CG8043, CG11755, CG4281, CG14054, Pym, PolA1, XNP, CG5116, CG42488,
klar, BORCS6, CG17129, hts, CalpA, CG2924, nclb, CG30016, CG30015, pds5, Mppe, Paip2, Vps36, Liprin-beta, eIF3c, CCHa1-R, eIF3f1, Coq7, udd, Cul4, PGAP3, Hsepi, CG4853, cyst, pug,
CrebB, CG46459, CG14683, SMC1, Hsp68, CG14657, CG31122, CG10864, CaBP1, CG12096, Bap60, nanos, CG11779, Usp5, BtbVII, CG13096, bun, CG9641, CG3165, Usp47, DnaJ-1, Zdhhc8, BCL7-like, CG9215, CG8097,
Oatp30B, hdm, Ykt6, NAT1, Atx2, fra, Pvr, tej, CG12163, Naa30A, CG11409, CG9175, CG5510, Tango6, Nak, CG9636, CG33722, CG18749, M6, Glg1, nsl1, c(3)G, Acyp2, CG11964, FAM21,
CG11180, Tnpo-SR, Snapin, HemK2, Srp14, EloB, Sf3b1, Nle, snama, pad, SF2, spin, Mgat1, CG43308, prg, Agpat2, Ubc6, Kyat, Pep, alph, CG31041, bigmax, Hmu, His4:CG33909, His4:CG33905,
His4:CG33903, His4:CG33901, His4:CG33889, His4:CG33887, His4:CG33885, His4:CG33883, His4:CG31611, His3:CG33866, His3:CG33863, His3:CG33860, His3:CG33857, His3:CG33854, His3:CG33851, His3:CG33848, His3:CG33845, His3:CG33842, His3:CG33839, His3:CG33836, His3:CG33833, His3:CG33830, His3:CG33827, His3:CG33824, His3:CG33821, His3:CG33818, His3:CG33815,
His3:CG33812, His3:CG33809, His3:CG33806, His3:CG33803, His3:CG31613, CG18596, mRpL4, CG4440, omd, flfl, Spn, wmd, levy, jvl, eff, rb, CHOp24, Mcm5, Art1, chk, CG45092, Rs1, CG30373, TTLL4A, PpD3,
Flo2, CG32590, Grx5, CG12948, Vps16A, TrpRS, shi, Vps45, CG9393, Tpr2, Jwa, Sar1, rux, MCTS1, Pp2A-29B, CSN8, Spec2, RpL13A, Dph4, CG15362, CG15356, eIF4E6, CG1951, mrn, CG12301,
aurA, CG3281, stl, CycB, Ino80, Aptx, l(3)73Ah, Hsp110, CG32163, aux, CG31516, Pif1B, Pif1A, CCT7, Regnase-1, RpS10b, HDAC6, CG9114, Sumo, rut, jigr1, gammaCOP, dome, Ubqn, Sik3,
Taf7, EMC1, Sec61alpha, Daxx, RhoGAP68F, ND-SGDH, Rab30, Rab10, Caper, CG17068, Sf3a1, Irc, ArfGAP1, mRpL42, ast, S, PIG-N, GC1, CG12213, CG30349, CCT8, TER94, gb, CG5815, Lk,
CG34039, wake, loco, Mms19, Kat60, Rab21, Coa7, PGAP5, Ptp61F, 312, CG11030, ssh, Nmnat, Ptpmeg2, su(w[a]), drn, mbt, Rab35, CG5004, Ndfip, Krn, CG7484, Zip99C, CG34133, Mtch,
Mkp, CG34140, Fibp, Deaf1, tant, Jon65Ai, vimar, CG30156, CG17002, Vap33, CG4612, Brca2, sw, CG7650, CkIalpha, Kpc1, CG42542, Hcs, HDAC3, CG45100, Klp67A, CG4452, hppy, Map205, unk,
RpS30, shtd, mRpS17, Nop60B, CG6299, CG6294, Nup358, btn, Efa6, sob, NiPp1, CG8950, Mov10, CG6805, CG10347, ATP7, Plap, CG31922, U4-U6-60K, CG7564, smid, SMSr, CG1142, mys, fs(1)h,
Coa8, CG14818, COX7A, Arl2, sov, Pcif1, tHMG1, CCT1, ewg, dUTPase, CG3777, Art8, su(sable), Dredd, row, Dpm3, ND-ASHI, Fum1, mute, RpS28a, PIG-V, Mgat2, Axn, CG5273, Ubc7,
SMC3, elm, MED27, CG12118, CG30389, mxc, Larp7, IntS8, Ggt-1, grsm, Spc25, Slbp, Rpn2, Stt3B, CG11839, CheA56a, CG30122, Rga, Atu, Atf-2, Hil, CG9945, lost, CG9853, CG30195,
CG2852, lectin-22C, Su(dx), Sirt4, SERCA, CG4119, Scsalpha1, Bka, CG42788, CG2224, CDase, l(2)k01209, cnk, Nup153, CG9784, spas, Miro, STUB1, Pex10, CG12099, CG4707, CG42361, CG42360, Chc, CG9776,
CG14645, Spx, Rbcn-3A, pod1, C3G, Pop2, CG6928, Ehbp1, Der-2, RpL18A, MESR4, CG3760, CG30427, Mapmodulin, CG4610, ATbp, bocks, CG8312, Ent1, Asator, Rrp40, Eno, CG3732, CG7457, sordd1,
bic, SmE, CG34132, CG17574, Nipsnap, PRL-1, EndoGI, mRF1, CG9426, CG14442, THADA, Hers, Sec3, COX7B, Pax, CG13085, Alp12, Smurf, Lhr, CG8578, CG30105, Bap55, ArgRS, hfw, Mur2B,
CG3740, Odj, Hsp70Ba, RpL26, CG3902, fax, Serinc, sra, Bin1, GCS2beta, CG5131, CG1407, CG12129, kis, RpS13, a10, Fit2, gzl, RanBPM, Idh3b, Dbp45A, CG13742, CG15118, CG15111, Tsr1,
Dci, CG5174, eIF1A, Vps39, Sec23, MTA1-like, Sirt7, CG9135, Rubicon, IKKepsilon, CG31678, RIOK2, GlnRS, ND-B14.5A, Usp1, sud1, Socs16D, PIG-S, CG11168, inc, CG14795, UQCR-14, RpS2, PhKgamma, wapl,
CG6761, CG16711, Scm, Dh44, Nsun5, CG42359, Cap-D2, Bub3, Spred, BEAF-32, Vps15, CG8420, her, Trpgamma, CG3548, ATPsynF, Su(var)2-HP2, Sec61beta, Aatf, scny, Ppat-Dpck, brun, CG2614, Cul5, Bicra,
beta-PheRS, Cubn2, CG14130, babo, Tom7, CG8229, CG33199, garz, CG8841, Polr2J, CG15141, Nph, Nlp, Hsp83, CG14965, dgrn, Sec20, Tfb1, Sac1, Psf1, CG32318, CG16952, Arc2, nmo, Pop4,
Phm, Pask, conv, Sps1, mu2, Cnb, a6, z, boi, usp, CG4313, Actn, gudu, ORY, CG5149, grau, RtcB, CG9346, pix, Srp68, homer, Liprin-alpha, raskol, CG5757, CG5098,
wgn, mRpL47, Kdm3, CG8176, rump, Trp1, Rab39, Pdp, vers, cpb, heph, CG2003, Hira, SkpA, Hmt4-20, Ccm3, CG6136, eIF3a, CG1074, RpL34a, Trmt61, Cep135, cert, Atpalpha, r2d2,
Herp, CG3609, CG15390, Atxn7, Vps13D, CG10973, CG4622, CG11413, MCU, Atg14, Or9a, Neb-cGP, Bulli, CG10147, Girdin, MnM, foi, GstO1, Srrm1, Lap1, Agps, TAF1B, Invadolysin, CG42759, nonC,
bdg, bai, Ythdf, IntS4, Tmem63, uno, Rab19, sofe, CG2186, CNBP, CG9849, CG31974, Apt1, CG11454, Tsp39D, CG5114, CkIIbeta, G9a, CG3038, Yip1d1, Sec24CD, bug, Diap2, l(3)psg2, Cortactin,
AnxB9, CG7326, Dora, Hsp60A, Syx5, CG5861, CG3626, CG34409, snf, Cdk7, Xbp1, CG9406, Cog1, CG8405, TfIIFalpha, Ccdc85, CG1024, CtsB, amrt, Rcd2, CG10600, mRpL17, Tudor-SN, Cdk2, CG34263,
CG14270, CG10803, CG11342, jar, RpS7, Anp, Desat1, CG46427, CG17207, Meltrin, CG44774, boca, Vps13, Rpe, CG42271, Kap3, CG34348, PIG-U, CG13097, CG11403, sut1, slv, Mob2, CG1636, CG15343,
Torsin, RpS24, Cbp80, mask, Ttc19, Spase22-23, Acp95EF, Acn, ms(3)K81, Rb97D, HDAC4, CG5500, CG15743, lilli, NTPase, CG8321, CG6923, CG43062, Npl4, EMC3, Dpy-30L1, CG9427, CG8319, Wdr33, CG2182,
Upf1, Smg5, Ance, CG31493, Lnk, CG10038, wfs1, Nup133, Hip1, zf30C, Usp7, msl-1, ecd, Pak, CG13806, CG10336, eIF2gamma, Wdr92, Su(var)3-9, Set, Prestin, fy, emb, Der-1, polybromo,
RpS29, CG14561, RhoGAP19D, CG1812, vilya, dwg, RpS25, CG4820, CG8617, asp, SmD3, Oda, THG, Rnmt, lmgB, lmgA, CG17834, Pif1, CG31776, Rtf1, htk, Prtl99C, CG42592, Atg16, CG3744,
CG31381, CG11089, Mfap1, smo, CG17078, mkg-p, Tpt, CG13667, hyd, Top1, Dd, CG1486, Tpc1, Fen1, Dek, Son, Kap-alpha3, Rrp46, Irp-1B, Alg9, kto, CG10565, Tat, Shc, sau,
CG15387, wac, DIP2, tko, fln, Nca, CG7646, Pat1, Polr1D, brat, Sbf, tkv, pic, CG7966, Nrd1, CG1847, mthl2, TM9SF3, ref(2)P, barc, Aef1, CG9515, Argl, wkd, CG3420,
wcy, CG4949, ana2, MrgBP, Ggamma1, CG13751, mib1, Sym, Madm, Ogdh, Tmem18, DUBAI, CG2247, CG1703, Actbeta, ckn, aPKC, tyn, Pde11, CG15160, myo, ey, HSPC300, CG3163, CG31106,
Saysd1, fab1, CG33981, MICAL-like, CG11267, Orc5, Arpc1, CycT, dock, CG3862, Hsp70Ab, Hsp70Aa, Iswi, CG33672, Mvk, CG4554, stwl, Rme-8, CG3919, spoon, mam, Usp16-45, RN-tre, CG31955, CG2818,
Smyd5, Oga, bsf, Pi3K68D, Ntf-2r, corolla, ND-24, Pfrx, CG7394, Rab7, CG9044, Epp, Usp32, Rab8, Tmhs, Aprt, CG11396, robo1, Gga, Rpn5, Hat1, PI31, CG15525, CG11504, vig,
Pop1, Mlc-c, AspRS-m, X11L, psidin, PIG-L, MFS16, CG34203, IKKbeta, CG5013, Rpn10, RNaseX25, goe, alpha-Man-IIb, Rad51D, CG8046, blp, Sec13, CG5478, ATPsynCF6, side-VII, RNaseZ, Pnn, CG12909, slo,
Ppox, pan, l(1)G0289, CG32679, MYPT-75D, cactin, Syt14, Pp4-19C, CG9795, dlp, RecQ5, Naa60, Orai, fwe, CkIIalpha-i1, Pex1, Patr-1, bdwf, viaf, Glos, CG2938, Cat, Sod2, Arp53D, ssx

Factor: drm (drumstick)
